# Sarcopenia

Organism: Rattus norvegicus
Source: Rat Genome Database disease ontology annotations
Evidence codes: IDA direct assay; IEP expression pattern; ISO sequence orthology

Progressive decline in muscle mass due to aging which results in decreased functional capacity of muscles.

Genes annotated directly (22):
- Cav1 (caveolin 1): severity, ISO PMID:24815842
- Bcl2 (BCL2, apoptosis regulator): IEP PMID:17029665
- Mfn2 (mitofusin 2): IEP PMID:23220115
- Ak1 (adenylate kinase 1): IEP PMID:17611631
- Cdkn1a (cyclin-dependent kinase inhibitor 1A): treatment, ISO PMID:20022929
- Cebpa (CCAAT/enhancer binding protein alpha): ISO PMID:21982926
- Ar (androgen receptor): treatment, IDA PMID:17049844; ISO PMID:24177288
- Supv3l1 (Suv3 like RNA helicase): ISO from CTD PMID:19145458
- Hfe (homeostatic iron regulator): ISO PMID:30657865
- Fis1 (fission, mitochondrial 1): IEP PMID:23220115
- Aifm1 (apoptosis inducing factor, mitochondria associated 1): severity, IEP PMID:17029665
- Opa1 (OPA1, mitochondrial dynamin like GTPase): IEP PMID:23220115
- Cebpb (CCAAT/enhancer binding protein beta): ISO PMID:15687482
- Atp5f1a (ATP synthase F1 subunit alpha): IEP PMID:20850499
- Il6 (interleukin 6): ISO PMID:12919235
- Foxo4 (forkhead box O4): IEP PMID:16870627
- Bax (BCL2 associated X, apoptosis regulator): IEP PMID:17029665
- Eif2b5 (eukaryotic translation initiation factor 2B subunit epsilon): IDA PMID:15187001
- Nfkbia (NFKB inhibitor alpha): IEP PMID:15665035
- Ppargc1a (PPARG coactivator 1 alpha): IEP PMID:16870628
- Igf1 (insulin-like growth factor 1): ISO PMID:12919235
- Eif2s1 (eukaryotic translation initiation factor 2 subunit alpha): IEP PMID:15187001

Identifier: DOID:9008824
Synonyms: Sarcopenias
Parent terms: is a muscular atrophy; is a Diseases of the Aged
